Neurod2 Chip-Seq P0 cortex
Homo sapiens, Enrichr library Enrichr Users Contributed Lists 2020

Set type: gene lists contributed by users
Resource: https://maayanlab.cloud/Enrichr

Genes (269):
AKT1S1, ALDH1B1, ALG3, ARHGAP44, ARHGEF25, ARPP21, ATG9A, AUP1, B9D1, BACH2, BAHCC1, BAIAP2, BBC3, BCKDHA, BCL7A, BHLHA9, BRSK2, CAAP1, CACNG4, CALM2, CALR, CAMK2N2, CAMK4, CBFA2T3, CC2D1B,
CCDC177, CCK, CCM2L, CELF3, CELSR2, CHD3, CHD5, CHURC1-FNTB, CNTFR, CNTN2, COPZ1, CORO2B, COX19, COXFA4L2, CPLX2, CRTC3, CSNK1E, CTNS, CUTA, CYGB, CYP11A1, CYP46A1, CYTH2, DBH, DDHD1,
DDIT4, DDX39B, DERL2, DISC1, DLGAP4, DMTF1, DOHH, DTX1, DUS1L, DUSP14, DYNLL1, EPHB1, FAF1, FAM110A, FASN, FASTK, FGGY, FHL1, FKBP3, FLRT1, FNTB, FOXO6, FOXP4, G3BP1, GADD45G,
GALNT15, GAR1, GATC, GINS2, GLT8D2, GLYCTK, GNAZ, GNG3, GPR162, GSE1, HAUS5, HECTD3, HES6, HS3ST4, HSPA13, IGFBPL1, IL9R, JOSD1, KCTD21, KIRREL2, KLHL35, KPTN, KRTAP10-1, KRTAP10-10, KRTAP10-11,
KRTAP10-12, KRTAP10-2, KRTAP10-3, KRTAP10-4, KRTAP10-5, KRTAP10-6, KRTAP10-8, KRTAP10-9, KRTAP12-2, KRTAP12-3, KRTAP9-2, KRTAP9-3, KRTAP9-4, KRTAP9-6, KRTAP9-7, KRTAP9-8, KRTAP9-9, LAMC1, LIX1L, LRP8, LRPAP1, LYL1, LZTS1, MAD2L2, MAFA,
MANF, MAP3K12, MAU2, MED10, MFAP3, MOCS3, MPV17L2, MROH5, MRPL20, MRPL45, MRPS16, MSI1, MTHFSD, MVD, MXD4, MYL12A, MYL12B, NAA38, NCAN, NCKAP5L, NCOR2, NDRG4, NDUFAF3, NDUFB10, NEUROD2,
NFIA, NFIX, NLRC3, NOB1, NPTX1, NRBP1, NRXN1, OGFOD2, OST4, PARVG, PDIA3, PDXP, PEX10, PGGT1B, PHF1, PHF13, PHF7, PIANP, PIPOX, PLCB1, PLSCR3, PLXNA4, POLR2J, POLR2J2, POLR2J3,
POLR3F, POU3F1, PPM1H, PPP1R3E, PRDM8, PREX1, PRTN3, PTBP1, RAD51AP1, RAI1, RALGPS1, RAN, RCOR2, RNF144A, RPA3, RPL38, RPL6, RPRD2, RPRML, RPSA, RPSA2, RRAGC, SART3, SDCCAG8, SEC22B,
SEC61B, SEMA6B, SEMA7A, SEZ6L2, SHB, SKIL, SLC25A32, SLC35H1, SLC38A12, SLC39A11, SLC39A14, SLC61A1, SMAD7, SMARCD1, SMG6, SNHG6, SORT1, SOX1, SOX4, SPNS2, SPRYD4, SPSB4, SPTBN2, SRRM3, SRSF2,
SSH2, SSTR2, SSX2IP, ST6GALNAC3, STMN1, STRN3, SUGP2, SYT3, SYT4, TAF12, TANGO2, TBC1D16, TBCEL, TDP2, TEF, TGFBRAP1, TIAM2, TMEM147, TMEM179, TMEM203, TMEM68, TMUB1, TOMM20, TOR2A, TPTEP2-CSNK1E,
TRAFD1, TRAK1, TRIM67, TRNP1, TSPYL4, TUBB2B, UBC, VASH1, VAT1, VPS16, WIZ, WWC1, XKR6, XPOT, YPEL3, ZBTB18, ZC3H12A, ZFP36L1, ZFP41
